GO0016458 gene silencing
Mus musculus, miEAA, miRWalk GO mature

microRNAs (4):
mmu-miR-148a-3p mmu-miR-219a-5p mmu-miR-223-3p mmu-miR-26a-5p
